Industrial Dermatosis
Homo sapiens, DisGeNET, all sources

UMLS: C0086457
Class: Disease or Syndrome

Score 0.3 or more (8):
- NAT1 (N-acetyltransferase 1)
- NAT2 (N-acetyltransferase 2)
- ALDH2 (aldehyde dehydrogenase 2 family member)
- BDKRB2 (bradykinin receptor B2)
- HLA-DMA (major histocompatibility complex, class II, DM alpha)
- IL10 (interleukin 10)
- KNG1 (kininogen 1)
- FOXP3 (forkhead box P3)
